GO term: 5-phosphoribose 1-diphosphate biosynthetic process
Species: Escherichia coli K-12
Database: Gene Ontology annotations
Description: The chemical reactions and pathways resulting in the formation of 5-phosphoribose 1-diphosphate, also known as 5-phosphoribosyl-1-pyrophosphate.
Identifier: GO:0006015
Synonyms: 5-phosphoribose 1-diphosphate anabolism; 5-phosphoribose 1-diphosphate biosynthesis; 5-phosphoribose 1-diphosphate formation; 5-phosphoribose 1-diphosphate synthesis; 5-phosphoribosyl-1-pyrophosphate biosynthesis; 5-phosphoribosyl-1-pyrophosphate biosynthetic process
Parent terms: is a ribose phosphate biosynthetic process; is a 5-phosphoribose 1-diphosphate metabolic process
Aspect: biological process
Evidence codes: IBA biological aspect of ancestor; IDA direct assay; IEA electronic annotation; IMP mutant phenotype

Genes annotated directly (2):
- phnN (ribose 1,5-bisphosphate phosphokinase): involved in, IDA PMID:12700258; IEA; IBA
- prs (ribose-phosphate diphosphokinase): acts upstream of or within, IMP PMID:6290219 | involved in, IBA; IEA
